Organism: Gallus gallus
Source: miEAA, miRBase Seed family mature

microRNAs (1):
- gga-miR-1569

microRNA set: GUUUGGG
